Compounds and their targets, Probes & Drugs
Organism: Homo sapiens
Each line gives the genes, then the name.

XIAP (biochemical pActivity 5.31) -> ML101
XIAP (biochemical pActivity 5.31) -> PD147583
XIAP (biochemical pActivity 5.32) -> PD147644
XIAP (biochemical pActivity 5.36) -> PD147563
XIAP (biochemical pActivity 5.38) -> PD145527
XIAP (biochemical pActivity 5.39) -> PD146518
XIAP (biochemical pActivity 5.39) -> PD146559
XIAP (biochemical pActivity 5.48); BIRC2 (biochemical pActivity 7.16) -> PD084133
XIAP (biochemical pActivity 5.52) -> PD146097
XIAP (biochemical pActivity 5.52); BIRC2 (biochemical pActivity 7.26) -> PD082674
XIAP (biochemical pActivity 5.6) -> PD147853
XIAP (biochemical pActivity 5.6); BIRC2 (biochemical pActivity 7.43) -> PD085148
XIAP (biochemical pActivity 5.61) -> PD146492
XIAP (biochemical pActivity 5.7) -> PD146612
XIAP (biochemical pActivity 5.75); BIRC2 (biochemical pActivity 7.44) -> PD082765
XIAP (biochemical pActivity 5.76) -> ML183
XIAP (biochemical pActivity 5.8) -> PD147050
XIAP (biochemical pActivity 5.85); BIRC3 (biochemical pActivity 7.85) -> PD039324
XIAP (biochemical pActivity 5.88) -> PD145642
XIAP (biochemical pActivity 5.89); BIRC3 (biochemical pActivity 8.12) -> PD052831
XIAP (biochemical pActivity 5.9) -> PD147543
XIAP (biochemical pActivity 5.92) -> PD145506
XIAP (biochemical pActivity 5.92) -> PD145911
XIAP (biochemical pActivity 5.92) -> PD146136
XIAP (biochemical pActivity 5.92); BIRC2 (biochemical pActivity 7.28) -> PD082542
XIAP (biochemical pActivity 5.96) -> PD147652
XIAP (biochemical pActivity 6.05); BIRC2 (biochemical pActivity 7.57) -> LBW242
XIAP (biochemical pActivity 6.07) -> PD146007
XIAP (biochemical pActivity 6.08) -> AVPIAQKSEK-FAM
XIAP (biochemical pActivity 6.11); BIRC2 (biochemical pActivity 6.36); BIRC3 (biochemical pActivity 6.2) -> PD147013
XIAP (biochemical pActivity 6.12) -> PD146340
XIAP (biochemical pActivity 6.12) -> PD147458
XIAP (biochemical pActivity 6.12); BIRC2 (biochemical pActivity 7.18) -> PD085113
XIAP (biochemical pActivity 6.19); BIRC2 (biochemical pActivity 7.55) -> PD053062
XIAP (biochemical pActivity 6.24) -> ARPFAQK-FAM
XIAP (biochemical pActivity 6.24); BIRC2 (biochemical pActivity 8.4; cellular pActivity 8.3) -> PD081187
XIAP (biochemical pActivity 6.33); BIRC3 (biochemical pActivity 8.47) -> PD007284
XIAP (biochemical pActivity 6.45) -> PD145531
XIAP (biochemical pActivity 6.46); BIRC2 (biochemical pActivity 8.46) -> PD008537
XIAP (biochemical pActivity 6.48) -> PD147151
